# mast cell

Organism: Rattus norvegicus
Source: TISSUES (Jensen lab), knowledge channel; confidence from 1 to 5
Aspect: BrendaTissueOBO

A large cell that occurs especially in connective tissue and has basophilic granules containing substances (as histamine and heparin) which mediate allergic reactions.

Genes annotated directly: confidence 4, UniProtKB-RC (4):
Rab3b Fcer1a Sh2b1 Rab3d

Identifier: BTO:0000830
Parent terms: is a connective tissue
